Gene list: Endocrine cell:Pancreatic Islet
Species: Homo sapiens
Database: Enrichr library CellMarker Augmented 2021
Set type: marker genes of a cell type
Resource: http://biocc.hrbmu.edu.cn/CellMarker/

Genes (101):
ANXA5, ARAF, ARSA, ATP6V0E1, ATRAID, BACC1, BCAP31, BRK1, CAPZB, CCDC107, CD63, CD99, CHMP6, CIB1, CLIC1, CMTM3, COMMD7, CTDSP1, CTSA, CYB5R3, DAD1, DAP, DCTD, DHRS4, DHRSX,
EMP3, ENG, ETHE1, EVA1B, GABARAP, GNAI2, GNG5, GPR108, GRN, GSTO1, HEBP1, HLA-C, IFITM3, ILK, ITGA5, LAMTOR1, LAPTM4A, LGALS1, LRP10, MAN2B1, MYDGF, MYL12A, MYL6, NDUFAF3, NPC2,
NUCB1, ORAI3, OST4, PEPD, PFN1, PGLS, PLIN3, PTTG1IP, RAB32, RABAC1, RHOA, RHOC, RHOG, RIN3, RNASEK, RNH1, RRAS, RSU1, S100A10, S100A11, SCAMP2, SERF2, SH3BGRL3, SHISA5, SLC10A3,
SLC25A6, SMIM3, SMPD1, SNX17, SSR4, STX4, SZRD1, TAGLN2, TAX1BP3, TIMP1, TMEM109, TMEM179B, TMEM219, TMEM256-PLSCR3, TMEM50A, TNFRSF1A, TNFSF12, TPP1, TRAPPC1, TSPO, TWF2, VAMP5, VKORC1, WDR1, YIPF3,
ZYX
